# RANBP1

Organism: Homo sapiens
Source: Harmonizome dataset Pathway Commons Protein-Protein Interactions
Set type: interacting protein
Association: protein-protein associations from low-throughput or high-throughput protein-protein interaction data
Measurement: association by data aggregation

RAN binding protein 1. This gene encodes a protein that forms a complex with Ras-related nuclear protein (Ran) and metabolizes guanoside triphosphate (GTP). This complex participates in the regulation of the cell cycle by controlling transport of proteins and nucleic acids into the nucleus. There are multiple pseudogenes for this gene on chromosomes 9, 12, 17, and X. Alternative splicing results in multiple transcript variants. [provided by RefSeq, Jul 2013] (NCBI Entrez Gene Database, 5902)

Genes (1511):
GOPC, ATP6V1B2, VDAC2, DNAJA1, STOM, RAP1B, ANKRD11, SRSF2, MON2, U2AF2, RAB43, EEF1E1, DHX16, HNRNPA2B1, ILF2, CCT5, LANCL1, UBL5, PSMC6, GNB1L, HNRNPA3, ROCK1, CDC42BPG, PFN1, GIGYF2,
TMEM33, ABI1, SEC24C, IQGAP1, SCP2, PCNA, MACF1, STK39, CCAR1, RTN3, SEC61G, COPE, ATP6V1A, LSM3, RIMS1, CNN2, CAPRIN1, KLC4, ANAPC7, TBC1D4, CDC42SE2, CISD2, KLC1, OXSR1, CDK11A,
SPTLC1, CCT3, RPL15, BLVRB, CHCHD6, AP3S1, ATXN2L, NCSTN, PARP1, LRPPRC, MARK2, AFDN, SERBP1, RPL4, SIGMAR1, SFXN1, G3BP1, CCDC124, GANAB, WASF2, HP1BP3, CD93, MAPK7, MACROD1, RPL6,
ARHGEF26, GNPAT, NCAPG, CD2AP, ETF1, MAPKAPK3, CDC37, NUP188, VAPA, FGD3, NDUFA5, ANXA3, TUBB, RAB19, KRT19, ATP2B1, BCAP29, ATP5ME, MAPK1, YIF1A, RAB11A, TRAPPC4, PACSIN2, SPTAN1, YTHDF2,
ARPC4, MRPS23, ARF1, H1-10, SRPRB, MYH10, GBA1, BZW2, BAG2, RIC8A, GIGYF1, ERGIC2, DHCR7, PDHA1, PHGDH, SLC25A12, TOMM22, HNRNPH1, STON2, SYNE2, ZW10, ESYT2, EXOC7, EEF1G, NAA38,
TIAL1, EIF2B3, DAD1, HAUS3, IQGAP3, AP2M1, RPS5, VRK1, SH3GLB1, TM9SF2, STX7, RPL14, SHD, ARL8B, MTA2, ATP5F1D, SNRPD3, NUMA1, CASK, DIDO1, RPS6KA4, PLEKHG3, GRTP1, EIF1B, FASN,
BAX, SEC61A1, DYNC1LI2, UTP18, STAT5A, TTC9C, TUBGCP2, PABPC4, RPS6KA5, BYSL, CRKL, VPS4B, EIF3L, SEC23A, AKT1S1, CIB1, HSPA9, PTPN1, OSBPL8, PSMC5, TAGLN2, ARHGEF2, PPP2R1B, FTSJ1, CCT8,
RPLP0, AURKB, FNBP1L, PPP2CB, ARHGEF1, EIF2B4, LGALS3, SCAMP3, URGCP, PSMD3, TELO2, EFTUD2, EGFR, TUBB4B, KPNA3, PRPF3, TNFAIP8, NEU1, PI4KA, PAFAH1B3, FBL, TXLNG, ATP5F1C, PMF1, CDC5L,
BUB3, SLC3A2, SH3GLB2, MDN1, STAM, QARS, RPL7A, CD9, H2BC13, HBG2, RSL1D1, ACTB, BAZ1A, ADD3, GTPBP1, TXLNA, SNAP29, RPS13, RPLP2, GNAI1, MOB1B, SLC25A10, ARF3, CENPF, NDUFS7,
RPL11, HNRNPC, LRCH4, CPT1A, CYB5B, RPL5, ATP1A1, SH3GL2, FKBP4, RPL21, HMGB2, PTRH2, CLCN7, EPHB2, SCCPDH, ACSM3, GSK3B, KIF2A, HNRNPL, VDAC1, SARS1, MYH9, ASAH1, PCBP1, NXF1,
DAZAP1, CYTH2, HNRNPH3, RUFY1, CLN5, PFKP, ZRANB2, PTBP1, CUX1, FERMT3, MVP, MCC, ARF6, AP2B1, RIN1, CHMP6, UPF1, EPHX1, COPZ1, PCYOX1, EIF3A, HGS, VTA1, AP1S1, ULK3,
RPS3, SMC2, RPL8, RPN1, DYNC1LI1, TIMM50, HSPA8, BLOC1S5, CTSH, TTC39B, SACM1L, SNX12, TMED2, RPL30, CHMP1A, HADHA, SNX17, PABPC1, RPSA, CLTA, ARFGEF1, GOLPH3, ABR, UFL1, PPIA,
NONO, MCM2, TMPO, RBM4, DDX6, NDUFS1, ANXA6, LIN7C, RPL27A, UBE2C, TTC19, CDH1, RPS14, RRAS2, PSMD6, COX17, COPA, TUBB4A, ARAP3, LGALS4, VPS18, HIP1R, TLN1, STXBP5, NRBP1,
EXOC4, TPR, SLC2A1, SLIRP, ATM, RPS27, CSNK1A1, ERAP1, SMARCA4, SMC4, TM9SF1, CAB39, CFL1, RPL32, COPB2, ARHGAP17, EPS15, KRT18, HNRNPA1, GPRC5A, NAPA, PPP2R5E, STAT1, NRF1, VHL,
RUVBL2, RABL3, DFFA, ATP6V1C1, KIF2C, MYO7B, SH3BP1, CEPT1, PDCD6IP, RHOT1, RPL19, TRRAP, DDX18, WDFY3, KPNA2, RABAC1, KRT6A, ZNG1F, DOP1B, STXBP3, DARS1, USP7, SQOR, SRP9, TCERG1,
PIK3R4, ARL1, ERLIN2, PITPNA, KHDRBS1, HAX1, KLC2, SLC25A3, HSP90AA1, SDCBP, PSMA6, ERGIC3, AIMP2, SLC25A11, PSMD2, TBC1D9B, MCM7, TTC1, GRB2, PLLP, WDFY1, GRIPAP1, CLPP, RRAS, SAFB2,
HBE1, RPL38, ADAM10, FASTKD4, SNX5, LYPLAL1, HADHB, IRS4, NEK9, EPRS1, FNTA, OSBPL10, PLEC, PLEKHF2, H4C6, TOMM70, CACYBP, MARCKSL1, AP1G1, EXOC2, HMGA1, LARP1, DCK, EPS8L2, RAB7A,
CANX, ITGB4, EMD, KNTC1, KRT10, FAM162A, WASH2P, TMED1, ARL15, MYO6, VIPAS39, SNX3, ARFRP1, TMOD2, RPS28, CDC23, RAPGEF4, TRAPPC5, HSD17B12, NAP1L1, RPS7, RCN2, SLC25A33, OSBP, MYBBP1A,
ATP2A2, PTGES3, ARHGAP8, RPS6KA1, ASPSCR1, PPP2CA, PHB2, MYL6, SEC61B, PTK2B, CLPX, ANXA7, EIF4E, SEPTIN9, RPS18, MMS19, ATP5PF, CPNE3, DDX1, PNKD, ENO1, CAPZB, LMO7, MAPK13, DHX30,
RAB9A, ACP1, VCP, PPP1R9B, GNA11, RPS21, HM13, ASPH, PLA2G4A, IRAK1, CADPS2, VSNL1, DHRS7B, ABCE1, TNFRSF10D, HAUS1, RAB5A, SEPTIN2, SDF4, TOMM34, PPP4R3A, SH2D3A, MYL4, COXFA4, LAMP2,
HNRNPR, PHLDA2, SEPTIN10, MRPL19, SARNP, COX5A, EEF2, RPS11, PTMA, FAM186B, HCFC1, YWHAG, CALM1, ATP6V0D1, RHOG, WASL, SGK3, TAP1, FANCD2, RANGRF, DNAJC11, SCAMP2, SRM, DYNC1I2, ACADVL,
RPS4X, H3-4, PICALM, RAB2A, VPS16, STAG1, PIGS, TMEM205, SLC16A1, LGR5, SCARB2, IPCEF1, RHEB, RABL6, RAB10, LAMP1, CENPV, EIF3D, TNK1, USE1, PAICS, TIMM23, EXOC1, H1-5, HLA-H,
EHD1, MYO1E, PPM1B, PIK3R1, NAT10, PRMT1, ARHGAP35, SAR1B, FKBP8, VTI1A, ANKHD1, EPB41L2, DHRS7, GOLGA7, GNAS, MAPKAPK2, TSG101, PSMD9, PRAF2, ADAMTSL4, SCRIB, AP3B1, EHD4, LETM1, EPS8,
PHB1, DOCK6, LARS1, ALG1, DBN1, PHLDB1, PGRMC2, ARPC3, VCL, G6PD, SEPTIN11, SLC25A1, VAMP7, SAR1A, PRKCD, CHMP4A, RSU1, PSMA7, SNU13, RAB14, NAA15, CPLX1, MYH14, RPS24, RAB3GAP2,
PLEKHH1, MYOF, SNRPF, VPS33B, SWAP70, IARS1, PLEK2, PSMA5, SMC1A, STUB1, TBC1D1, RBM14, XPO7, SLC30A9, PSMD11, NUSAP1, USH1C, SNX7, MAP2K3, ZWINT, PSMA4, ATP6V0C, EBNA1BP2, MAIP1, CCDC85C,
SSR4, SNRPD1, ANXA9, SHB, PLEKHA2, PLS1, EPN1, BICD2, VAMP8, USO1, POLR2H, RBBP4, COASY, LRP10, ITGA6, PIK3C2B, WASHC5, EPCAM, SCYL1, RAP2B, PSME3, RANGAP1, RAC2, PFKL, CAD,
ACTN4, BOLA2, MIF, RAB33B, PSMD13, EIF3I, FAR2, CUL3, ATAD3A, SRSF9, SNAPIN, PITPNB, SRP54, COPB1, GCN1, XRCC6, STXBP2, ZWILCH, HSPA5, FGD4, EEF1D, WDR36, MAPK8, SNX1, AKR7A2,
EPS8L3, ARF5, XPO1, CTSD, UBR4, NUDC, VPS26A, ADD1, MCM5, RINT1, ATP5PB, CLPB, PTPN6, DNM1L, TP53BP1, HLA-C, DCTN3, GSTK1, EIF2B2, EXOC3, ACSF2, TJP1, GOSR2, RTN4, DDX42,
CHMP5, PRKDC, IGHG1, UBD, ADAP1, RPS10, CHP1, NRAS, PDS5A, XRCC5, TMEM109, IDH1, CPSF7, UBE2M, RPL13A, HNRNPK, SNX15, SNX8, EIF2S1, SUMO1, BZW1, CHCHD3, RAB5B, TRAPPC3, VPS33A,
RPS9, PTPN11, MYO18A, WLS, MCM3, TTLL12, RAD23A, YWHAH, TFRC, RPS26, ETHE1, SNPH, HK2, CCDC50, TP53BP2, CDIPT, PRPF8, ADRM1, LEMD3, DDX21, GBF1, PRDX2, RBMX, B3GAT3, GALK1,
FANCI, TNS2, FUBP1, BET1, ARHGAP1, RPL23, PSEN1, DSTN, TSPAN8, PUM1, TMX1, RPL22, NOP56, AP2S1, ACAP2, DDX17, CDK4, EIF2B5, AGPS, RBBP6, ATP6V1H, NUCLEOLIN, AFG3L2, TGFBRAP1, EIF4G2,
FSCN1, PCBP2, HLA-A, EIF3E, ECPAS, VCAM1, STIP1, RPS20, APOE, MOSPD2, CYFIP1, LDHA, TARS1, DDX5, SSR3, NIPSNAP2, POLDIP2, CTNNB1, ILF3, HLA-B, SLC25A18, TARS2, SAFB, RHOA, LDHB,
IQGAP2, RAB20, PDCD4, FIG4, RALA, EPB41L5, NTPCR, SF3B3, VAV2, RABEP1, PTPN23, RACGAP1, TBC1D15, PTPN9, HIP1, MAP1S, MDH2, MDM2, ALYREF, CHD4, NDUFS3, RHOT2, SMAD2, SCFD2, NKIRAS2,
DIMT1, GM2A, MATR3, FN1, MARS1, TXN, ACAT1, AGK, GLRX3, SUMO3, AUP1, YWHAZ, SNX4, PHF5A, TUBB3, LGMN, ITGA4, AP3D1, RAB1B, ATP5MF, RAB5C, ALDH1B1, EIF4H, GNB3, VPS51,
PPP1CA, CSNK2A2, CDC42BPB, NEDD1, SV2A, NSDHL, RPL18A, COX4I1, RCC1, RAP1A, HOOK1, RALB, RHOF, ANXA5, DOCK1, RAB23, PPP1CB, SNRPD2, SELENBP1, COG5, AIFM1, UNC93B1, EEF1B2, STX18, ARF4,
CIRBP, SNX9, PSMA1, ZFYVE1, ELOC, LMNB1, GOLPH3L, RAB17, IGF2BP2, VAC14, GART, ACTR2, TRAF6, WASHC4, PIP4P1, NUP155, ACTR3, USP9X, ESD, DNMBP, TOP1, HNRNPM, ITSN2, SYNCRIP, EDC4,
TPD52L2, HNF1A, SCAP, STAT5B, LMAN1, RSF1, AARS1, NACA, RPL12, VPS45, RAB13, ACIN1, ARHGEF10L, RBM3, ARL2, NIBAN2, CHMP4B, RPN2, MAD2L1, ATP6V1E1, SLC25A6, YWHAB, PPA1, LLGL2, PSMA3,
HSDL2, JAK1, RAN, CCT2, STK38, VASP, SPC25, CSNK1D, LYPLA1, DGKQ, KIFC1, PTP4A1, SFT2D3, CHD3, OSBPL11, ESYT1, NAGLU, TMOD3, TPD52, PRKAG1, RCC2, RPA1, COG3, SNX13, HBA2,
PCMT1, HSPA1B, YKT6, CYB5R1, PRDX3, PIK3R2, HSD17B4, VPS35, MBNL1, DTNBP1, RBBP7, ATG3, STX12, ATP6V1D, DNAJC7, RABL2A, RPL31, ELMO3, AP1B1, RPS15A, FUS, KIF20B, TPM3, PSMB6, BAIAP2,
TBC1D17, SYNJ2BP, SNF8, NDUFA8, VPS36, DGKK, CTNND1, MAP2K2, MAPK14, SRP14, RAB6A, FLNA, SNRNP70, ATAD3B, SRP72, PRKAA1, SNRPA1, TAP2, PGAM1, BIN1, PPP1R7, MEMO1, SEPTIN7, VARS1, ANKRD17,
NUDT21, XPO5, AP3M1, RPL36, UBE2N, STAT2, DOCK5, RAP1GDS1, SEL1L, CCT6A, ELAVL1, PSMD12, GDI2, BLOC1S4, YARS1, STMN1, SMAD4, NUP93, MAPK3, FUBP3, PDCD6, DUSP23, DECR1, BLOC1S2, ACOT11,
AK2, PSAP, RPS2, IPO5, KIDINS220, SNTB2, RANBP9, KRT1, RAB18, GNB1, HSPE1, ILK, TIMP2, PMVK, AP1M2, CDK5, CKAP5, ERBIN, SEPTIN8, VAMP3, ATP5MK, PPP1CC, TAOK1, SYNGR1, ARCN1,
RPL23A, RPLP1, HSP90AB1, OSBPL3, NQO1, EXOC8, APPL2, S100A7, ZMPSTE24, KRTCAP2, KRT2, ITGA5, GOLIM4, ATP6V1G1, NAP1L4, LAMTOR3, RB1, MTHFD1, RGPD6, NDUFAF4, SCAMP4, TECR, PPIL1, ZC3H15, FBXW11,
GMPS, IKBKE, CFTR, UCK2, SLC25A24, TLN2, ATR, RAB11B, NDUFA2, STOML2, GSTP1, RPL13, IGF2R, NUP214, PPP6C, PYCR1, EIF4A1, PPT1, DPM1, BCCIP, NPM1, CBL, GTF3C5, NSF, TIA1,
TOM1, DYNLRB1, TRAP1, CAPN1, MAP4, EPS15L1, PGAM5, DNAJA2, GNAI3, ARHGAP18, ARL8A, PICK1, RPL26, ANXA4, ACBD5, M6PR, VPS37B, SRPK1, SNX6, SDHB, CHMP2A, DST, AGFG1, RAVER1, BCAP31,
EPB41, ATP5MG, XPOT, MRTO4, DNM2, TTI1, GTF2B, PPP2R1A, RPL10A, NSUN2, VPS11, CCND1, BLOC1S6, FDFT1, CTSA, ERBB3, SLC25A4, ANKFY1, SLC1A5, TNPO2, STARD5, PLS3, STAMBPL1, VPS4A, VPS52,
NF2, RIF1, ASNS, DYNC1H1, CNPY3, MTOR, EIF4G1, MAPRE1, SDHA, ITPK1, PRDX6, RPL3, ACSL3, INPPL1, SLC25A5, PTK2, SNX2, HMGB1, CAPNS1, PGRMC1, ABHD12, UQCRC2, SMC3, PPM1A, NUP153,
STEAP3, VAPB, IGF2BP1, KIF1A, NUP205, ST13, RPL35, QKI, STARD7, HNRNPAB, XPO4, EIF3C, PIN1, HSPB1, MCM6, PLEKHA1, STX17, MKI67, NDUFAF3, ARAF, RAB8A, PDZD8, UBAP2L, PLEKHA7, RPS6KA3,
SEPTIN14, AHNAK, HNRNPDL, ACO2, TNPO3, ELOB, RPS6, SKP1, UCHL3, PFDN2, GTF3C3, NSMCE3, RPL7, CAPZA1, EPHA2, PCTP, TUBB2A, PLEKHA5, TJP2, STARD10, RAC1, HBZ, PITPNM1, PDS5B, IRF9,
PKM, NUDT4, PDCD10, POTEE, MX1, KHSRP, LBR, CYTH3, NUP210, HSPD1, RPL17, GID8, ATG5, UQCRC1, PRRC2C, MVB12A, SNX14, TPX2, UBE2I, EXOC5, MAPK8IP3, SMARCA5, CALR, RUVBL1, GH1,
RPS3A, TNPO1, SMCHD1, MSN, COMMD3, TBC1D10B, PRKAB1, LGALS1, SEC31A, IMMT, CCT4, EIF3B, UBE2NL, IPO7, TEC, LYN, ARL6IP1, NAAA, RAB21, GP1BB, ZYX, AKT1, CYTH1, H1-4, IST1,
WASHC2A, ANXA1, VAT1, REPS1, STAT3, CYCS, GAPDH, SCFD1, RPL18, RPS8, CYB5R3, FRMPD3, EIF2B1, VPS29, ERGIC1, HNRNPD, CCT7, CNTNAP1, TCP1, MACROH2A1, CNBP, KRT8, RACK1, PES1, PPP2R2A,
SLC25A13, CSNK2B, YBX1, SND1, KPNA4, ANXA2, TMED10, FLOT1, RAB35, TRIM24, C1QBP, GOLT1B, DNMT1, GAA, ECSIT, MLLT11, RPL27, STX5, EIF4A3, BSG, BAZ1B, RPL10, RFT1, ACTC1, TFAM,
CDC42, HOOK2, RANBP17, SCO2, LRRC59, KIF5B, VPS39, ACSL5, PPP5C, SPTBN1, AIP, EXOC6, STX4, VIM, NUP62, APRT, ITGB1, GLYR1, FLNC, BNIP1, SLC37A4, SCAMP1, RMC1, PLA2G4B, MAP2K4,
USP8, LRBA, SRSF6, SEC22B, CPNE1, CLIC1, YWHAQ, SFPQ, HTT, HNRNPA0, EIF2D, HACD3, BTRC, COG4, NOMO3, SYK, DIAPH1, SNRNP200, CNOT1, PPIH, RPS19, RAB3GAP1, LMNA, TOP2A, GNAI2,
CPT2, ATXN10, VPS28, DDX3X, DNAJA4, RMND1, COPG1, RALY, HEATR1, AP2A2, STAT6, SRSF1, FARSB, SSRP1, PCM1, GNAQ, ARAP1, SNAP23, VPS25, STX3, NDUFA13, ZFPL1, ARL5A, TUBB6, GALC,
EXPH5, TIMM10, COX6C, RPS16, KRAS, STX16, PML, ACOT8, PTGES2, MPG, PHLDA3, AIDA, TNIK, CDK1, ATP5PD, IPO9, TRIM28, HSD17B10, RBX1, ILKAP, PRKAR2A, PPP2R5C, C3, RASL11A, HBG1,
TSC1, EIF3K, KIF4A, CSE1L, ERLIN1, LSG1, HSPA6, RANBP2, PSMB2, AP2A1, LRRK2, PLIN3, DDX39B, DTYMK, GAPVD1, ANXA11, TAOK3, CBX3, MLF2, PPID, NEK6, RAB1A, SSR1, CHEK1, RPL29,
FLNB, CLTC, SNX27, SART3, RAB25, PKN2, ATP5F1B, DDOST, ATP5F1A, CLASP2, RFC4, FERMT1, LONP1, CCDC47, SFT2D2, TARDBP, SPECC1L, KIF11, S100A8, CHMP1B, LMAN2, PRMT5, RPS23, NAPG, HSPBP1,
NIPSNAP1, KRT16, CNOT9, PSMB1, YES1, ATG7, PNP, SGPL1, IMPDH2, DYNLL1, RPL28, DUSP3, YWHAE, MTREX, KPNB1, SF1, UHRF1, ATP5PO, ATP6V1C2, DCTN2, ARFGEF2, NF1, ALDH18A1, NUP50, RPS25,
GADD45GIP1, CORO1C, ATP1B3, FLII, HNRNPU, DRG1, RARS1, GOSR1, UBC, HNRNPF, BLOC1S1

Link: http://www.ncbi.nlm.nih.gov/gene/5902
